Set: extrinsic component of organelle membrane
Species: Homo sapiens
Database: Harmonizome dataset COMPARTMENTS Curated Protein Localization Evidence Scores
Description: The component of an organelle membrane consisting of gene products and protein complexes that are loosely bound to one of its surfaces, but not integrated into the hydrophobic region. (Gene Ontology, GO_0031312)
Set type: cellular component
Association: protein-cellular component associations by integrating evidence from manual literature curation
Measurement: association by literature curation

Genes (11):
- SNX5 (sorting nexin 5)
- NDUFAF5 (NADH:ubiquinone oxidoreductase complex assembly factor 5)
- SNX16 (sorting nexin 16)
- SNX10 (sorting nexin 10)
- TOR1A (torsin family 1 member A)
- HID1 (HID1 domain containing)
- GOLGA3 (golgin A3)
- PML (PML nuclear body scaffold)
- TAMM41 (TAM41 mitochondrial translocator assembly and maintenance homolog)
- SOX10 (SRY-box transcription factor 10)
- SARM1 (sterile alpha and TIR motif containing 1)
